Structure: lobar bronchus epithelium
Species: Mus musculus
Database: Alliance of Genome Resources curated wild-type expression
Identifier: EMAPA:32695
Parent terms: is a bronchus epithelium; is a lung epithelium; part of lobar bronchus
Child terms with annotated genes: left lung rudiment lobar bronchus epithelium (3); left lung lobar bronchus epithelium (2); right lung lobar bronchus epithelium (1)
Aspect: anatomical structure

Genes expressed here (95):
- Abcf1 (ATP-binding cassette, sub-family F member 1): (TS28, knock-in reporter) PMID:28542262
- Adgrf5 (adhesion G protein-coupled receptor F5): (TS28, immunohistochemistry) PMID:23590306
- Ahr (aryl-hydrocarbon receptor): (TS21, RNA in situ) PMID:8589437; (TS23, immunohistochemistry) PMID:8589437
- Ascl1 (achaete-scute family bHLH transcription factor 1): (TS22, immunohistochemistry) PMID:31631837; (TS26, immunohistochemistry) PMID:31631837
- Atp1a1 (ATPase, Na+/K+ transporting, alpha 1 polypeptide): (TS27, RNA in situ) PMID:7573462
- Bicc1 (BicC family RNA binding protein 1): (TS19, immunohistochemistry) PMID:24594709
- Bmp4 (bone morphogenetic protein 4): (TS22, RNA in situ) PMID:7589793
- Calca (calcitonin/calcitonin-related polypeptide, alpha): (TS28, immunohistochemistry) PMID:30768367; (TS26, immunohistochemistry) PMID:31631837
- Cd2ap (CD2-associated protein): (TS19, immunohistochemistry) PMID:18177421; (TS25, immunohistochemistry) PMID:18177421
- Cdkn1c (cyclin dependent kinase inhibitor 1C): (TS23, immunohistochemistry) PMID:11677056; (TS21, immunohistochemistry) PMID:11677056
- Cebpa (CCAAT/enhancer binding protein alpha): (TS28, immunohistochemistry) PMID:18632661; (TS27, immunohistochemistry) PMID:18632661
- Cebpd (CCAAT/enhancer binding protein delta): (TS24, immunohistochemistry) PMID:18632661; (TS27, immunohistochemistry) PMID:18632661; 1 more
- Cfap161 (cilia and flagella associated protein 161): (TS24, RNA in situ) PMID:34172766; (TS28, RNA in situ) PMID:34172766; 1 more
- Col2a1 (collagen, type II, alpha 1): (TS21, RNA in situ) PMID:8405667
- Cyp2f2 (cytochrome P450, family 2, subfamily f, polypeptide 2): (TS26, RNA in situ) PMID:31631837
- Dspp (dentin sialophosphoprotein): (TS23, immunohistochemistry) PMID:16937369; (TS21, immunohistochemistry) PMID:16937369; 1 more
- Epas1 (endothelial PAS domain protein 1): (TS23, RNA in situ) PMID:9178256
- Fam124b (family with sequence similarity 124, member B): (TS20, immunohistochemistry) PMID:23285124
- Fosb (Fos B proto-oncogene, AP-1 transcription factor subunit): (TS25, immunohistochemistry) PMID:8668344
- Foxa1 (forkhead box A1): (TS20, RNA in situ) PMID:17220277
- Foxa2 (forkhead box A2): (TS21, immunohistochemistry) PMID:8813084
- Foxj1 (forkhead box J1): (TS26, immunohistochemistry) PMID:31631837; (TS26, immunohistochemistry) PMID:32001436
- Foxp2 (forkhead box P2): (TS20, immunohistochemistry) PMID:20553735; (TS21, immunohistochemistry) PMID:20553735; 1 more
- Fus (fused in sarcoma): (TS21, RNA in situ) PMID:12950080
- Fut4 (fucosyltransferase 4): (TS25, immunohistochemistry) PMID:9615392; (TS26, immunohistochemistry) PMID:31631837
- Gas1 (growth arrest specific 1): (TS22, RNA in situ) PMID:11356029
- Gmnc (geminin coiled-coil domain containing): (TS23, RNA in situ) PMID:26882546
- Gprc5a (G protein-coupled receptor, family C, group 5, member A): (TS26, RNA in situ) PMID:15677768
- Gpx4 (glutathione peroxidase 4): (TS21, RNA in situ) PMID:16458079
- Hoxb5 (homeobox B5): (TS28, immunohistochemistry) PMID:9450632
- Icam1 (intercellular adhesion molecule 1): (TS27, immunohistochemistry) PMID:8937744; (TS24, immunohistochemistry) PMID:8937744
- Ifitm1 (interferon induced transmembrane protein 1): (TS28, knock-in reporter) PMID:23115618
- Igf1 (insulin-like growth factor 1): (TS20, RNA in situ) PMID:7545402
- Igf1r (insulin-like growth factor I receptor): (TS23, RNA in situ) PMID:7545402
- Igfbp4 (insulin-like growth factor binding protein 4): (TS20, RNA in situ) PMID:7545402
- Igfbp5 (insulin-like growth factor binding protein 5): (TS23, RNA in situ) PMID:7545402; (TS20, RNA in situ) PMID:7545402
- Irx1 (Iroquois homeobox 1): (TS21, RNA in situ) PMID:11520674
- Irx2 (Iroquois homeobox 2): (TS21, RNA in situ) PMID:11520674
- Ism1 (isthmin 1, angiogenesis inhibitor): (TS28, immunohistochemistry) PMID:24675886; (TS27, immunohistochemistry) PMID:24675886
- Jag2 (jagged 2): (TS26, RNA in situ) PMID:31631837
- Kdr (kinase insert domain protein receptor): (TS24, RNA in situ) PMID:18323533; (TS28, RNA in situ) PMID:18323533; 5 more
- Krit1 (KRIT1, ankyrin repeat containing): (TS22, RNA in situ) PMID:12204286
- Krt8 (keratin 8): (TS24, immunohistochemistry) PMID:12950086
- Lama1 (laminin, alpha 1): (TS22, immunohistochemistry) PMID:7925005
- Lamc1 (laminin, gamma 1): (TS22, RNA in situ) PMID:7882992
- Lamc2 (laminin, gamma 2): (TS22, RNA in situ) PMID:7882992
- Mc1r (melanocortin 1 receptor): (TS23, immunohistochemistry) PMID:29316344
- Mcidas (multiciliate differentiation and DNA synthesis associated cell cycle protein): (TS23, RNA in situ) PMID:26882546
- Med1 (mediator complex subunit 1): (TS28, RNA in situ) PMID:9325263
- Met (met proto-oncogene, receptor tyrosine kinase): (TS21, RNA in situ) PMID:8631159
- Mki67 (antigen identified by monoclonal antibody Ki 67): (TS26, immunohistochemistry) PMID:31631837
- Muc5ac (mucin 5, subtypes A and C, tracheobronchial/gastric): (TS28, immunohistochemistry) PMID:28546511
- Mycn (Mycn proto-oncogene, bHLH transcription factor): (TS22, RNA in situ) PMID:2031852; (TS24, RNA in situ) PMID:2031852; 1 more
- Ndrg2 (N-myc downstream regulated gene 2): (TS21, immunohistochemistry) PMID:16520977
- Nid1 (nidogen 1): (TS22, immunohistochemistry) PMID:7925005
- Nkx2-1 (NK2 homeobox 1): (TS22, immunohistochemistry) PMID:15580568; (TS27, immunohistochemistry) PMID:18632661; 4 more
- Nkx2-9 (NK2 homeobox 9): (TS28, knock-in reporter) PMID:17079460; (TS27, knock-in reporter) PMID:17079460
- Notch1 (notch 1): (TS21, RNA in situ) PMID:15882997; (TS26, immunohistochemistry) PMID:31631837
- Notch2 (notch 2): (TS21, RNA in situ) PMID:15882997
- Npas1 (neuronal PAS domain protein 1): (TS23, immunohistochemistry) PMID:17110583; (TS26, immunohistochemistry) PMID:17110583
- Nrp2 (neuropilin 2): (TS19, RNA in situ) PMID:11442635; (TS21, RNA in situ) PMID:11442635
- Pak1 (p21 (RAC1) activated kinase 1): (TS24, immunohistochemistry) PMID:12950086
- Pdgfc (platelet-derived growth factor, C polypeptide): (TS21, RNA in situ) PMID:10960785
- Phpt1 (phosphohistidine phosphatase 1): (TS22, immunohistochemistry) PMID:19396692
- Plxna1 (plexin A1): (TS25, RNA in situ) PMID:11442635; (TS19, RNA in situ) PMID:11442635; 1 more
- Popdc1 (popeye domain cAMP effector 1): (TS22, immunohistochemistry) PMID:16538658
- Rarb (retinoic acid receptor, beta): (TS21, RNA in situ) PMID:12834868
- Reg3g (regenerating islet-derived 3 gamma): (TS26, RNA in situ) PMID:21681751; (TS23, RNA in situ) PMID:21681751
- Scgb1a1 (secretoglobin, family 1A, member 1): (TS28, immunohistochemistry) PMID:30768367; (TS25, immunohistochemistry) PMID:30768367; 4 more
- Scgb3a1 (secretoglobin, family 3A, member 1): (TS25, immunohistochemistry) PMID:30768367; (TS24, immunohistochemistry) PMID:30768367; 1 more
- Scgb3a2 (secretoglobin, family 3A, member 2): (TS25, immunohistochemistry) PMID:30768367; (TS27, immunohistochemistry) PMID:18632661; 8 more
- Scx (scleraxis scleraxis bHLH transcription factor): (TS21, RNA in situ) PMID:17497702
- Sema3a (sema domain, immunoglobulin domain (Ig), short basic domain, secreted, (semaphorin) 3A): (TS22, immunohistochemistry) PMID:11025205
- Sema3c (sema domain, immunoglobulin domain (Ig), short basic domain, secreted, (semaphorin) 3C): (TS19, RNA in situ) PMID:11442635; (TS21, RNA in situ) PMID:11442635
- Sema3f (sema domain, immunoglobulin domain (Ig), short basic domain, secreted, (semaphorin) 3F): (TS25, RNA in situ) PMID:11442635
- Sfta3 (surfactant associated 3): (TS28, knock-in reporter) PMID:28546511
- Sftpb (surfactant associated protein B): (TS21, immunohistochemistry) PMID:8813084
- Sftpc (surfactant associated protein C): (TS21, immunohistochemistry) PMID:8813084
- Sod2 (superoxide dismutase 2, mitochondrial): (TS24, immunohistochemistry) PMID:21710439; (TS26, RNA in situ) PMID:21710439; 10 more
- Sox2 (SRY (sex determining region Y)-box 2): (TS22, immunohistochemistry) PMID:32317081; (TS20, immunohistochemistry) PMID:32317081; 1 more
- Sox9 (SRY (sex determining region Y)-box 9): (TS21, immunohistochemistry) PMID:26093309
- Spry2 (sprouty RTK signaling antagonist 2): (TS20, RNA in situ) PMID:11287183
- Tdg (thymine DNA glycosylase): (TS22, RNA in situ) PMID:9794235
- Tead3 (TEA domain family member 3): (TS23, RNA in situ) PMID:9671946
- Tff3 (trefoil factor 3, intestinal): (TS22, immunohistochemistry) PMID:28485250; (TS25, immunohistochemistry) PMID:28485250; 3 more
- Tgfb1 (transforming growth factor, beta 1): (TS23, immunohistochemistry) PMID:2209468
- Thbd (thrombomodulin): (TS20, immunohistochemistry) PMID:8937744
- Tnfrsf19 (tumor necrosis factor receptor superfamily, member 19): (TS21, RNA in situ) PMID:10764796
- Trp63 (transformation related protein 63): (TS28, immunohistochemistry) PMID:28546511
- Upk3a (uroplakin 3A): (TS26, RNA in situ) PMID:31631837
- Vangl2 (VANGL planar cell polarity 2): (TS24, immunohistochemistry) PMID:16962386
- Vwa2 (von Willebrand factor A domain containing 2): (TS22, immunohistochemistry) PMID:14506275
- Wdr35 (WD repeat domain 35): (TS22, immunohistochemistry) PMID:21473986
- Wls (wntless WNT ligand secretion mediator): (TS20, RNA in situ) PMID:29428562
- Wnt7b (WNT family member 7B): (TS21, RNA in situ) PMID:29428562; (TS24, RNA in situ) PMID:29428562; 1 more

Further genes annotated to more specific terms (6):
Adamts15, Cdh1, Col18a1, Sfi1, Trim37, Ugt2b34
